# septation initiation signaling

Organism: Candida dubliniensis CD36
Source: Gene Ontology annotations
Aspect: biological process
Evidence codes: IEA electronic annotation

The series of molecular signals, mediated by the small GTPase Ras, that results in the initiation of contraction of the contractile ring, at the beginning of cytokinesis and cell division by septum formation. The pathway coordinates chromosome segregation with mitotic exit and cytokinesis.

Genes annotated directly: acts upstream of or within, IEA (4):
CD36_87040 CDC15 DBF2 TEM1

Identifier: GO:0031028
Synonyms: septation initiation network; septation initiation signalling; SIN
Parent terms: is a small GTPase-mediated signal transduction
